Disease: brachydactyly type A1D
Species: Homo sapiens
Database: Rat Genome Database disease ontology annotations
Description: A brachydactyly type A1 that has material basis in heterozygous mutation in the BMPR1B gene on chromosome 4q22.
Identifier: DOID:0110978
Synonyms: BDA1D; brachydactyly type A1, D
Parent terms: is a brachydactyly type A1; is a genetic disease
Evidence codes: IAGP association of genotype and phenotype

Genes annotated directly (1):
- BMPR1B (bone morphogenetic protein receptor type 1B): IAGP from ClinVar; IAGP from OMIM; IAGP from ClinVar PMID:25741868
